# Peptide GPCRs WP1338

Organism: Danio rerio
Source: FishEnrichr library WikiPathways 2018
Set type: genes taking part in a curated pathway

Genes (33):
- agtr2 (angiotensin II receptor, type 2)
- bdkrb1 (bradykinin receptor B1)
- c3ar1 (C3a anaphylatoxin chemotactic receptor)
- c5ar1 (complement C5a receptor 1)
- cckar (cholecystokinin A receptor)
- ccr7 (C-C motif chemokine receptor 7)
- cxcr2 (C-X-C motif chemokine receptor 2)
- cxcr3.1 (C-X-C motif chemokine receptor 3, tandem duplicate 1)
- cxcr3.2 (C-X-C motif chemokine receptor 3, tandem duplicate 2)
- ednraa (endothelin receptor type Aa)
- ednrba (endothelin receptor type Ba)
- fshr (follicle stimulating hormone receptor)
- galr1a (galanin receptor 1a)
- grpr (gastrin releasing peptide receptor)
- lhcgr (luteinizing hormone/choriogonadotropin receptor)
- mc1r (melanocortin 1 receptor)
- mc2r (melanocortin 2 receptor)
- mc3r (melanocortin 3 receptor)
- mc4r (melanocortin 4 receptor)
- mc5ra (melanocortin 5a receptor)
- npy1r (neuropeptide Y receptor Y1)
- npy4r (neuropeptide Y receptor Y4)
- oprk1 (opioid receptor, kappa 1)
- oprl1 (opiate receptor-like 1)
- oprm1 (opioid receptor, mu 1)
- si:ch211-250n8.1 (si:ch211-250n8.1)
- si:dkey-63b1.1 (si:dkey-63b1.1)
- sstr1a (somatostatin receptor 1a)
- sstr1b (somatostatin receptor 1b)
- sstr3a (somatostatin receptor 3a)
- sstr5 (somatostatin receptor 5)
- tacr2 (tachykinin receptor 2)
- tshr (thyroid stimulating hormone receptor)
